Organism: Homo sapiens
Source: Enrichr library Achilles fitness
Set type: genes whose shRNA knockdown changes the fitness of a cancer cell line more than in other lines
Resource: http://www.broadinstitute.org/achilles

Fitness increased (53):
NHLH2 MMP19 ATP5MC3 TRIM53AP RBM10 MTHFD1 PRRG4 MYBL2 CBR3 USP17L4 RBM22 GLP2R PSKH2 NMBR SRSF3 NQO1 ZFP36L2 PSMB6 NUP93 SULT4A1 INA H2AZ1 ST7 NPC1 KLK8
NUAK1 TCF3 CCNC TEAD2 ZNF79 TRIM49D2 WDR18 TRIM48 POLR2F EFHC1 GPRC5C LDLRAP1 TTK RHOV TRA2A SDHD CASP14 DNAI1 KIR3DX1 WDR90 NUP205 EXOSC4 PNLIP PSMB5 AP4S1
CHML LSM6 RNF19B

Fitness decreased (80):
- AHCYL1 (adenosylhomocysteinase like 1)
- ANXA7 (annexin A7)
- ANXA8 (annexin A8)
- APOA5 (apolipoprotein A5)
- ARL1 (ARF like GTPase 1)
- CACNA2D4 (calcium voltage-gated channel auxiliary subunit alpha2delta 4)
- CALML4 (calmodulin like 4)
- CELF2 (CUGBP Elav-like family member 2)
- CETN3 (centrin 3)
- CHRNB2 (cholinergic receptor nicotinic beta 2 subunit)
- CLSTN2 (calsyntenin 2)
- CPN1 (carboxypeptidase N subunit 1)
- CTR9 (CTR9 component of Paf1/RNA polymerase II complex)
- CYP3A7 (cytochrome P450 family 3 subfamily A member 7)
- CYP3A7-CYP3A51P (CYP3A7-CYP3A51P readthrough)
- DNAI7 (dynein axonemal intermediate chain 7)
- DNAJC7 (DnaJ heat shock protein family (Hsp40) member C7)
- DPP7 (dipeptidyl peptidase 7)
- DRG2 (developmentally regulated GTP binding protein 2)
- EIF2B3 (eukaryotic translation initiation factor 2B subunit gamma)
- ENAM (enamelin)
- FAHD1 (FAH domain containing oxaloacetate decarboxylase 1)
- FERMT1 (FERM domain containing kindlin 1)
- FGD4 (FYVE, RhoGEF and PH domain containing 4)
- GCM1 (GCM transcription factor 1)
- GRIN1 (glutamate ionotropic receptor NMDA type subunit 1)
- GUCY1A2 (guanylate cyclase 1 soluble subunit alpha 2)
- GUCY2F (guanylate cyclase 2F, retinal)
- HAS1 (hyaluronan synthase 1)
- HNF1B (HNF1 homeobox B)
- ING2 (inhibitor of growth family member 2)
- ITGAV (integrin subunit alpha V)
- KCNA6 (potassium voltage-gated channel subfamily A member 6)
- KRT4 (keratin 4)
- LGR6 (leucine rich repeat containing G protein-coupled receptor 6)
- LILRA4 (leukocyte immunoglobulin like receptor A4)
- LOC652119
- LPP (LIM domain containing preferred translocation partner in lipoma)
- MUC7 (mucin 7, secreted)
- NEUROD4 (neuronal differentiation 4)
- NLGN4X (neuroligin 4 X-linked)
- NUDT9 (nudix hydrolase 9)
- OR13A1 (olfactory receptor family 13 subfamily A member 1)
- OR56B1 (olfactory receptor family 56 subfamily B member 1)
- OSR1 (odd-skipped related transcription factor 1)
- PAX8 (paired box 8)
- PDE1A (phosphodiesterase 1A)
- POC1A (POC1 centriolar protein A)
- POLE2 (DNA polymerase epsilon 2, accessory subunit)
- POLRMT (RNA polymerase mitochondrial)
- POM121C (POM121 transmembrane nucleoporin C)
- PRDX1 (peroxiredoxin 1)
- PRICKLE1 (prickle planar cell polarity protein 1)
- PTGFR (prostaglandin F receptor)
- RAD17 (RAD17 checkpoint clamp loader component)
- RASL11B (RAS like family 11 member B)
- RGS9 (regulator of G protein signaling 9)
- RNASE8 (ribonuclease A family member 8)
- RNF168 (ring finger protein 168)
- RPP40 (ribonuclease P/MRP subunit p40)
- RPS25 (ribosomal protein S25)
- SAP30L (SAP30 like)
- SCN2A (sodium voltage-gated channel alpha subunit 2)
- SPOCK3 (SPARC (osteonectin), cwcv and kazal like domains proteoglycan 3)
- SUB1 (SUB1 regulator of transcription)
- SUPT16H (SPT16 homolog, facilitates chromatin remodeling subunit)
- TIMM8A (translocase of inner mitochondrial membrane 8A)
- TMED2 (transmembrane p24 trafficking protein 2)
- TOPBP1 (DNA topoisomerase II binding protein 1)
- TRAPPC8 (trafficking protein particle complex subunit 8)
- UBE3B (ubiquitin protein ligase E3B)
- UGT2B15 (UDP glucuronosyltransferase family 2 member B15)
- UMODL1 (uromodulin like 1)
- UTP4 (UTP4 small subunit processome component)
- VPS13D (vacuolar protein sorting 13 homolog D)
- WDR83 (WD repeat domain 83)
- WFDC11 (WAP four-disulfide core domain 11)
- ZNF124 (zinc finger protein 124)
- ZNF521 (zinc finger protein 521)
- ZNF610 (zinc finger protein 610)

Gene list: SLR26-kidney
